Organism: Drosophila melanogaster
Source: Alliance of Genome Resources disease annotations
Evidence codes: IEA electronic annotation

Associated genes (1):
- brm (brahma): implicated via orthology, IEA based on SMARCA4 (Hsa)

Disease: Coffin-Siris syndrome 4
A Coffin-Siris syndrome that has material basis in an autosomal dominant mutation of the SMARCA4 gene on chromosome 19p13.2.
Identifier: DOID:0070046
Synonyms: autosomal dominant mental retardation 16; CSS4; INTELLECTUAL DISABILITY, AUTOSOMAL DOMINANT 16; MRD16
Parent terms: is a Coffin-Siris syndrome
